somite development
Macaca mulatta, Gene Ontology annotations

The progression of a somite from its initial formation to the mature structure. Somites are mesodermal clusters that are arranged segmentally along the anterior posterior axis of an embryo.

Identifier: GO:0061053
Parent terms: is a epithelium development; part of embryo development
Child terms with annotated genes: somitogenesis (15); myotome development (2); sclerotome development (3)
Aspect: biological process
Evidence codes: IBA biological aspect of ancestor; IEA electronic annotation

Genes annotated directly (2):
- MEOX1 (mesenchyme homeobox 1): involved in, IBA; IEA
- MEOX2 (mesenchyme homeobox 2): involved in, IBA

Genes annotated directly: involved in, IEA (7):
- FRZB (frizzled related protein)
- IHH (Indian hedgehog signaling molecule)
- LOXL3 (lysyl oxidase like 3)
- MTHFD1 (methylenetetrahydrofolate dehydrogenase, cyclohydrolase and formyltetrahydrofolate synthetase 1)
- PTCH1 (patched 1)
- SHH (sonic hedgehog signaling molecule)
- SMO (smoothened, frizzled class receptor)

Further genes annotated to more specific terms (19):
TBXT NKX3-1 COBL SIX4 MESP1 SIX1 SFRP2 PPP2R3A TBX18 SEMA3C MESP2 TAF10 FOXC1 PLXNA2 FOXB1 CRB2 PAX1 DLL1 FOXC2
